Factor: SRSF7 (serine and arginine rich splicing factor 7) (part 4 of 4)
Species: Homo sapiens
Database: GTRD 20.06
Method: at least one ChIP-seq meta-cluster of the factor in the promoter, -1000 to +100 bp from the transcription start site

Bound genes, continued:
PRR5, KRABD2, STUB1-DT, AKAP9, SGPL1, RN7SL130P, SIX4, DES, PTGDS, GDPGP1, COPB2-DT, SAG, MIB2, CAB39L, ZNF16, BLMH, AL161668.1, SNCAIP, LY6G6D, DAW1, FANCD2, GDPD3, TEX14BP, UXT, OTUB1,
TPD52L1, EIF4E, MAP4, AIP, AL645941.3, LRSAM1, EMD, FAXDC2, RAB26, TRPA1, ENSG00000272693, TRIM7, LMTK2, ENSG00000258072, SFT2D3, PROZ, PAM, MRPL49, PSMB8, FBL, ENSG00000256407, ENSG00000232528, RPL26L1-AS1, ENSG00000218596, RBM20,
DCAF6, JAG1, ENSG00000261423, TNFAIP3, TUBB4B, SPATA18, JTB, AL161421.1, NIPA1, ZNRF2, ANKRD46, FAM149A, ZNF10, MAP3K5, RBPJL, SFSWAP, KIF11, DEPDC4, GLYR1, ICA1L, DUSP10, SUPT4H1, CIMAP2, TXNDC9, FAUP4,
C14orf93, WBP4, TTBK2, ENSG00000249898, DNLZ, PRKAR2B, G3BP2, AL356441.1, CBLB, IRX4, POU6F1, POLL, TUFT1, AC064801.1, AC005779.2, PMF1-BGLAP, PPP3CA, MIR378D2HG, SELENOF, ELOVL5, MEIS1, TTC4, RNU5E-6P, AL691403.2, ENSG00000151611,
RIPOR2, AC021242.3, ZNF583, ENSG00000279152, AL357033.3, CPLX2, SNHG8, OGFR-AS1, UCK1, B3GNT3, KAT6A, H2BC11, TMEM214, NKX6-3, GABARAPL2, GFPT2, ESAM-AS1, FNDC1, TDP2, MED16, CDKN2B-AS1, TMBIM4, PFDN2, SLC31A2, AP001267.2,
ST6GALNAC3, P2RX4, GAS2L1, SLC26A5-AS1, NRSN2-AS1, NEMP2, NOL4L, MLLT3, FJX1, LAMC1, BMERB1, NEK3, MIR3154, RASA1, SEPTIN2, ANKRD17, RUBCN, BMPR2, LSM11, GGA2, CYREN, ABHD10, NDUFAF6, ZNF121, GTF2H2C,
RTN2, ENSG00000271857, ABCF1, LIPT1, DENND2B, BAIAP2-DT, ATP8B3, RBX1, INPP4A, RPA1, AC004233.1, GDE1, ADAMTSL2, FARP2, ZBTB44, POLR3H, TMEM14C, MCM8, PEX14, CANX, PHF20, FAM76B, BISPR, ANKRD36C, SMCR8,
GPANK1, CYP51A1, CEBPG, BMS1P4, RPS27, ALG12, LIPA, HOXC9, AMN1, ZMYM2, GATAD2A, CELSR1, RRP8, PPP1R1C, LOC105374971, PPP1R2, ENSG00000258989, SSTR5-AS1, TCP1, RAB5C, PCSK6, LINC01750, HIF1A, PLLP, PRMT5,
PIGP, CDH1, MTMR14, SETX, ST7L, CDKL4, CU104787.1, ZNF709, BLOC1S2, TSKU, ENSG00000264187, ZBED5-AS1, IQCN, ENTR1, DOK7, GPATCH8, ZNF785, EIF4ENIF1, LDB3, HOXD12, AL121901.1, KIF3C, ENSG00000203546, AC005544.1, ZZEF1,
PITX1-AS1, CREB3, USP48, PHPT1, ZNF274, PA2G4, CYB5A, ZNF573, FZD5, SMIM14-DT, MTHFD1L, SSBP1, PHRF1, TRPV3, MDK, PIDD1, LINC01780, BAHCC1, CLDND2, SLC35D1, BPIFB4, ENSG00000283224, PBXIP1, TOP2B, TOP3B,
ENSG00000270024, PRKAR1A, LOC124905349, SYNM, OGFOD2, RELT, TREH, OBI1, AC008115.1, DCTN2, ATP7B, ZDHHC3, VPS51P1, ANKRD34A, SLC12A7, ENSG00000205534, NDUFA6-DT, ZNF667-AS1, SNORD48, AC233992.1, SOX12, LINC00680, LOC105372480, YPEL2, ZKSCAN3,
DUS3L, HOXC6, OSCP1, GALM, SNRPA1, MT-TI, FTCDNL1, NAA35, MUTYH, ENSG00000145979, MARCHF8, SHCBP1, AL512310.9, STXBP5, MRTO4, HCG9, LMF2, BOLA3, SNRNP200, ZNF483, HTRA2, AL359915.1, GPSM3, ROCK1, GSPT1,
USB1, CLDND1-AS1, CHEK2P2, ZPLD2P, PRPF4, RBM42, CDC6, AMPD2, NCBP2, ENSG00000230500, TGM1, FBXO33, NNAT, SSR2, AC026954.3, TBCD, CHODL, ARID4B, MOB1A, CRB3, ZNF587, TTLL4, TM9SF1, DCBLD1, HGS,
TPSG1, DLX1, AL109923.1, BTG1, LRFN4, MIR203B, DENND6B, ENSG00000278144, ADRA2B, ENSG00000257341, S100PBP, BUB3, SCD, ZNF579, MSMO1, MCCD1P1, NELFCD, CCDC90B, SGSH, GIPC2, ARRDC1, TEX264, MIR6812, AC026803.2, AC243829.1,
ZNF747-DT, JRK, SEPTIN9-DT, KATNAL1, MIR149, AC005586.2, RTEL1, SLC5A11, LTBR, TBC1D17, YIPF1, SLC22A14, APOBEC2, ENSG00000276805, HIST1H3B, MOB3C, AC004803.1, PCDHGB7, TMEM30A-DT, ENSG00000256825, SIRT6, OBSL1, ARFGEF1-DT, PARD6G-AS1, MC1R,
CACNG5, PEDS1, IGDCC3, RWDD2A, ENSG00000228801, SLC25A10, LMNTD2, FEM1B, METTL16, BEND6, ENSG00000270889, BBS5, RPL32, PCBD2, HEY2-AS1, CDCA7L, BIVM, ENSG00000149557, ZBTB42, LSS, GTPBP4, MAPK8IP2, PPP1R16B, PCGF5, PACSIN3,
SLC35H1, AL445645.1, CERCAM, SLC66A1, PSME3IP1, AP4S1, CEP19, LINC01547, DHX57, AL512380.2, SNRPA, CAMSAP2, LSM2, RPL28, ENSG00000277066, AC073046.1, PMPCB, ENSG00000243403, NEU4, MMP15, DMTF1-AS1, SORBS1, NAA20, FBXO6, KCNS1,
ENSG00000236643, FYN, EHBP1-AS1, MPDU1, PWWP2A, MIR5708, ANKHD1-EIF4EBP3, ATOH8, SNF8, DNAL1, IRF5, TSGA10, AL162311.3, ENSG00000275157, CARHSP1, KL, ENSG00000272911, HSD17B11, NCOA1, MRPS18B, ADAMTS15, TMEM184B-AS1, LGR6, SWT1, ENSG00000244513,
LRRD1, SEC31A, AL499627.2, TM7SF2, ENSG00000247199, AC012615.2, HDAC6, AKR7A2, FAM234B, FRMD8, ZDHHC1, MYOCD, HAGLR, C17orf75, GIT2, CHST10, BAIAP2, MTNR1A, RPL36AL, ZBBX, ZNF639, AC007663.3, NXPH3, AC008543.3, PLIN4,
WRN, PNKD, CHD9NB, RANGAP1, DEPTOR, TICAM1, MIR6784, SDCBP, MIR6853, ENSG00000254732, PPFIA1, AL031432.3, MCAM, MEGF6, MYCNOS, FN3K, IRAK3, SGCE, LINC03014, EIF3J, ZNF710, RNF217-AS1, EXO1, WWOX, CACNB4,
AC007384.1, CCDC154, LYRM1, SNORD51, TMBIM1, AC084082.1, ZNF331, KDSR-DT, FRS3, UBR3, VDAC3, CHDH, NRBP1, DHX35, ENSG00000273345, AC012574.1, RCC1, KIF21A, ENSG00000249421, PPP6R2, IRF2-DT, CHCT1, AC097724.1, GDF1, HDAC1,
HLA-V, SCIMP, RFC1, ANGPTL2, RBM25, WASHC5, ENSG00000256632, PARP9, ENSG00000267416, USP54, LOC124906712, OLFML2A, GPC2, FSD1L, GCGR, ABCA13, AL139099.4, NQO1, GBGT1, AL049612.1, NFXL1, MLF2, EIPR1, MTHFD2L, TPRA1,
DIAPH3, SERPINC1, AC011815.2, NAT14, GPS1, AC008897.2, APBB1IP, ENSG00000225870, SETD6, ZNF460, ENSG00000145391, RUNDC1, SPO11, ZSCAN5A-AS1, RN7SL471P, MIP, WIPF2, TMEM63A, FHOD1, ANGEL1, HSH2D, AC009065.7, ENSG00000224988, ASB6, ALKBH5,
C2orf42, HR, COX5A, RELB, SNORA16A, LINC00847, HCAR1, PIP4P1, RPL14, MIR6781, C8orf44, EGFL8, FRZB, SLCO4C1, SF3B2, GMPR2, AZIN1, NUDT9, RECQL5, ENSG00000204894, RAB4B, KIF5A, ENSG00000256963, TMEM209, SPRED1,
CFAP91, CLUH, DYM, FBXW5, PPCS, RFX1, ENSG00000234457, GABPA, TGFBI, NIPA2, OGDH, YRDC, HERPUD2, TFEB, ATP5MC3, TNFAIP1, VOPP1, SORCS1, PLPP3, IRX2, ENSG00000273269, FBXO24, ENSG00000253653, MAP2K5, TXNDC11,
SCAF11, SCRIB, DNAJB9, POFUT2, AK9, SLC38A8, COA6-AS1, ABHD8, HILPDA, RRP7BP, HRK, DCDC1, SNHG29, FKRP, MRE11, ACSL3, TSPAN4, ACY3, MAP7-AS1, PPT2-EGFL8, ENSG00000177418, SPP1, ENSG00000279591, ACTMAP, LOC105372107,
ENSG00000176124, FCHO2, C1orf50, ENSG00000237749, MICB, RPF2, RPS3A, ENSG00000251445, ZNF517, DENND4A, G6PC3, KCNH4, GPR50-AS1, ENSG00000279119, ECE1, ENSG00000186493, ENSG00000214646, ENSG00000279434, STK16, RPS21-DT, ENSG00000280987, IMPACT, ZNF17, COBL, DYM-AS1,
CDK2AP1, INTS1, ENSG00000174403, AP006623.1, SGSM2, HEXA-AS1, DPYSL2, INHBA, HMOX2, INO80C, PAIP1, INVS, THOC7, HDAC4-AS1, OSBPL9, NOP53, WDR70, RUNX3, LOC107985535, PDXK, FAM163A, UBA6-DT, CAP2, AL662844.4, RTN4R,
ENSG00000227110, NACC1, AC103702.1, DDX4, C5orf24, GTF2F1, FLNC-AS1, TSLIG3C, ENSG00000269026, AC009126.1, NICOL1, TTC7A, COMTD1, TCFL5, TRIM62, UCKL1, FKBP4, AL357314.1, TMEM44, SCAMP3, UPP1, KRT13, MGAT4B, CLK1, C1orf21,
BCL3, CH25H, HOXA6, SLC29A1, ENSG00000270344, MYO7B, FANCB, CWC25, TMEM106B, ENSG00000184414, UNC5B, ENSG00000237352, ZNF148, PPP5C, ENSG00000246323, NUTF2, NUF2, ENSG00000260526, UBE2D2, KIF15, MOCS2-DT, MIER1, SIT1, HASPIN, ENSG00000258090,
SNORD62B, ANKRD9, XPOTP1, ECHDC1, LRRC43, GRSF1, SMIM14, SWAP70, USP7, NOPCHAP1, GSTO1, CORIN, DPF3, CCT6B, ACYP1, MIR2113HG, ARPC5, AC254629.1, CZIB, AIG1, NAA30, DNAJC3, MSH3, AC003101.2, RHOBTB2,
GDI1, TUBG2, LRRK1, PURA, C1orf35, AL109976.1, MT1G, AC015795.1, S100P, AC110285.5, ENSG00000256591, MIR338, HOXD1, LINC02356, ZSWIM8, VARS1, MGA, SNRPG, ABHD5, MIR3176, ENSG00000279842, ZFAND3-DT, SLC30A3, RAPGEF4, LINC01905,
ENSG00000236255, ENSG00000283294, AL442128.2, HDAC10, QRICH1, WDR11, EGLN2, COQ7, SMTNL2, HAS3, ISY1-RAB43, CLUHP3, DGKQ, IDH1, ZNF507, IL17C, ODAD2, APCDD1L-DT, C18orf54, ZNF488, HYPK, SLC30A4, MTFMT, IL6ST, VMA21,
UBA52, RNF215, SNX30, TMEM25, MRPL48, GSK3B, DYRK4, RAB17-DT, GJB6, RPL37A-DT, ALDH6A1, LOC101928053, EPHA6, PPARA, HLA-F-AS1, PSMA5, IHH, TRIB2, NECAB3, ACVR1, AC091564.2, PARK7, ENSG00000228201, AC145207.7, SLC33A2,
ENSG00000251569, TRMT5, HOXA-AS3, XPA, PANO1, ENSG00000269038, NDUFV1-DT, SYS1-DBNDD2, OPN3, MED24, JAK2, CCZ1P1, SMYD3, ENSG00000254762, RABEPK, ENSG00000231770, BHLHE40-AS1, CKB, PAXBP1-AS1, ENSG00000279220, GBA1, SRD5A3-AS1, BARHL1, ENSG00000230097, SF1,
TRAPPC8, SLX9, AP2A2, CFAP65-AS1, BAZ2A, PRANCR, TTC39C, MALT1-AS1, XRRA1, RPSA, AL031665.2, LONRF1, ZDHHC11, INTS11, ZNF248, SC5D, SNORA14B, IFITM5, ARL3, ERMAP, ENSG00000240338, AC009961.1, EEA1, ZNF574, ENTPD6,
DANCR, TUBB1, RIT1, NME2, AC016257.1, PEAR1, PFKFB4, ATF3, PPIEL, AC093904.1, FAM237A, RASSF7, MYO9B, ZNF554, AL161645.1, CFAP61, ENSG00000236269, ENSG00000255136, LMTK3, PGLYRP1, ENSG00000280417, RELCH, CCDC18, ENSG00000226803, PXN-AS1,
GINM1, SLC5A2, SGK1, DHX30, PRPS1, FBXW7, CLEC19A, CARMIL1, RAB6B, PCED1CP, DUT, PEX39, SCARB1, MAPKAPK3, AL592071.1, NKX3-1, HAGHL, RPL36, MAD2L2, CMTM7, ENSG00000197182, SMOC1, RALB, SOCS7, REXO1,
ZSCAN21, ZNF354A, RAB35, CTRB1, ATP6V1C2, BCAM, TRAPPC3, GABARAP, ENSG00000267475, CCNP, SLC9D1, CCT8, PLEKHG4, LOC100422399, LAT, LOC105376350, TMEM235, WDR18, BX539320.1, MRPL34, B4GALT3, ENSG00000236514, SEMA4D, CTIF, RNU6-826P,
HES6, CD47, EXOC5, ZSCAN16-AS1, MIPOL1, CYP20A1, MED11, TMEM70, AP001160.2, ENSG00000259239, HSPA9, CILP2, MACROH2A1, MCHR1, MRPL3, LASP1, YPEL5, ILF2, SAXO5, ZBTB1, SUGT1P4-STRA6LP-CCDC180, ZNF266, ZFAND5, ENSG00000196605, ZFR,
ENSG00000253483, ITPRID2, FBXO36, DHRS2, NADK, PHF1, YBX1, JPX, TMEM234, DDX19A, ABCA17P, LYRM2, IQCH, TGFBR3, MADD, AGPAT5, VPS45, CYP4F22, AL663074.1, ENSG00000243501, SEPTIN5, PRKCE, C3orf52, RMP64, SPOCK2,
EFEMP1, AC010325.2, PIWIL4, PTK2B, ZBTB21, DEMA1, DYNLT4, SLC26A10P, LINC00877, AC012358.3, AC074050.3, DAPK2, ENSG00000258870, ZC3H8, NDUFAF5, ENSG00000215067, COQ3, ENSG00000274316, ARX, CALM3, NFIX, SUGT1, THOC5, SNAI3-AS1, SLC12A6,
ZNF281, HECW2, LINC01381, MTCL2, ENSG00000249673, RCE1, AL022315.1, AL031709.1, CPQ, TMEM69, YTHDF3, MAP2K7, STYXL1, DNAJB12, SNRPD1, STMN1, C11orf71, CPE, CPSF4, DUSP13B, FENDRR, AC012313.7, ENTREP3, SUPT6H, CCDC149,
U73169.1, GPN1, FAM151A, ENSG00000225727, ENSG00000256377, EPC2, ZNF70, HM13, MRPL14, LOC124904048, FIGNL1, TGFB2, ENSG00000245261, TSPAN31, IL17D, GAS2, MRFAP1, SNORD2, ITPR1, NOP16, AP3S1, EMILIN1, PABPC1L, ALG11, METTL22,
BICDL1, FLNB, OGA, COPB2, SPRTN, MSH5, ZNF200, LINS1, EIF3F, RNU6-327P, COMMD10, CFAP410, SGSM1, SORBS3, LINC00639, AC005082.1, PCNX3, THAP9-AS1, INKA2-AS1, KIF22, CPAMD8, CNTN4, CLIC6, ENSG00000238018, MAP4K2,
TIGD6, EZR, OTX1, OXA1L-DT, ENSG00000279692, TSTD2, CDK6-AS1, ARF1, CEP85L, AL596442.2, PROX1-AS1, AL138831.1, CLPTM1L, RPL35, SEC61A1, GM2A, DEK, PSMA6, RAVER1, DENND11, MIR6825, DARS1, VIPR1, FBXO27, VPS13B,
MORC3, RUFY2, ENSG00000278999, ZNF138, FIP1L1, AC003102.1, MYO10, GTF2H4, TMEM171, ENSG00000250061, S100A11, LINC01671, PDIA2, TAB2, FOXP4, ASAP2, KIAA1217, NKAIN4, ABCD1, WDSUB1, ENSG00000272896, F2, ZNF557, FURIN, ECI2,
SMPD4, RPL29, MED8, BTBD7, WDR59, ZSWIM7, CR559946.2, ZNF319, PHF19, CAPN1, SERINC2, CSNK1G2, DDX18, PLEKHG4B, SLC12A9-AS1, NKIRAS2, ENSG00000255121, AC100835.1, ENO3, CXXC5-AS1, AC009495.3, ENSG00000280035, CREB3L4, ENSG00000230914, SLC7A5,
LBHD2, ENSG00000279673, PFAS, ENSG00000214369, EIF1, PUS7L, TRIM45, ENSG00000165121, HTRA4, AC026191.1, NXT2, ENSG00000177738, AL645608.8, ENSG00000256984, LIPT2-AS1, ENSG00000227775, SYTL1, TMEM186, PTX4, UROC1, TPI1, AC005523.1, MXD3, CRTC3-AS1, FLVCR1-DT,
AL449423.1, ENSG00000228791, NFE2L2, SMNDC1, ALDH3A1, OBSCN-AS1, SAP30-DT, TJP2, CT75, FMC1-LUC7L2, PRKCH, ENSG00000262879, ZNF408, NCOR2, MED31, OSBPL5, IFT88, LTO1, NHSL3, DNAAF5, SND1, FAM120A, TCTN3, CEMIP2, SEC22B,
CFAP74, WWP2, EDRF1-DT, ENSG00000168852, CAD, PEX3, TOR1B, ACSS2, NUP50-DT, ENSG00000280053, DR1, GAB2, MIR320A, STAG2, HOXB-AS3, PHLDB3, PEF1, AC005609.2, ESPN, SYN3, NAA60, NARF-AS2, CD247, FBXO46, ENSG00000255535,
TADA2B, ENSG00000224043, TFDP1, MGRN1, DDX56, GABRB3, CAMK2G, CLN8-AS1, RHBDD3, TMOD1, DDAH2, AL133346.1, SUV39H1, RNF187, RHOBTB2-AS1, EGLN3, IFRD2, TRIP4, TRAPPC6A, CDK8, LOC124906892, SRA1, MCM9, GRIN2A, KBTBD3,
PAF1, PJVK, TET2, BRD1, ENSG00000260657, LOC124904695, ARHGEF10, FOXF2, REV1, GLE1, RMI2, TMEM170B, TIGD2, LINC02875, ENSG00000215790, LINC01686, ENSG00000235035, AL133240.1, PROSER1, TULP4, CEBPZ, ENSG00000228702, FAM163B, CELSR2, CD200,
ATM, PFN1, ARHGAP39, EPAS1, CDCA4, SLC25A30, RRAGA, DECR2, GSR, RAB37, RHOA, PLEK2, AC132217.1, ITGA1, TRAJ26, CYTH1, CLDN7, SNHG7, LRRC51, HMCES, GRK3-AS1, MTX2, ZNF628, AC004233.2, KRIT1,
UNC13A, ENSG00000223799, CXXC5, UMAD1, ELOB, RECQL4, SYT9-AS1, LINC03015, LOC124900518, KDM4B, KAT2B, CHD7, CENPN, HAUS8, ENSG00000259856, RPL7AP58, ZNF143-AS1, GALNT10, MLC1, RN7SKP91, ENSG00000226284, DNAJA3, IBA57-DT, ENSG00000258446, ENSG00000235522,
DICER1-AS1, PICALM, CARS2, STRADB, PRRG1, EDC3, PLCXD2, ENSG00000273062, MRPL36, LINC01255, PPFIA3, GADD45G, GIPR, AC115099.1, RPL10A, AC084781.1, ENSG00000260493, HDAC7, NIT1, MBTPS2, APOBEC3D, ZNF692, KLF7, NPR1, ERO1B,
PPIL6, SNX3, THRA, OSGEPL1, ARPIN, PIAS4, AC012531.1, ENSG00000249540, AC134772.1, MVD, YIF1A, DNTTIP1, FTSJ3, LGALS8, RNU6-430P, AL078587.1, CRYBG3, OGT, CTNNAL1, TMEM95, SLC4A7, PSMA3-AS1, SDHAF1, ZNF765, SLC25A4,
CPEB4, ISM1, ABCA5, ARIH2, RUSF1-DT, TTC3, GIGYF2, ORMDL1, MCMDC2, DUS2, COQ8A, AC022098.2, CSNK1G3, ENSG00000231703, RNU6-670P, PIGN, RPS8, SERPIND1, PRM1, ENSG00000254483, MIMT1, PPP4R2, OSTF1, NCAPG, PRKD3-DT,
RNF213, MYCBP2, METTL9, GPR137C, MRTFA, ESYT1, TBC1D2B, DHX58, SEMA6A, FXYD2, MEGF8, MT-TQ, SCFD1, SNHG4, TENT5C-DT, RNF185, CTTNBP2NL, POFUT4, DLX3, SMARCAL1, MSANTD1, ENSG00000231909, UBE2J1, ENSG00000263809, ZG16B,
DNAJB8-AS1, NEURL4, AL807752.3, LETM2, MIR25, ZCCHC10, PCDH7, AC118755.2, PNRC2, NDUFA5, PCBP4, ADD3-AS1, TIMM10B, UQCRQ, ENSG00000229862, METTL21A, SPSB3, SCNN1B, B9D1, MYCBP2-AS1, WDR5, LEF1, ZNF598, IK, LINC00662,
AC010654.1, INS-IGF2, PLEKHH1, ZNF516, INPPL1, AL451085.1, PIBF1, RRP1, ZC3H7A, TMEM14B-DT, RUSC1-AS1, NEDD4, MIB1, RHBDL1, MDH1B, MBNL3, ARGLU1, FOXF1, TUT7, METTL15, CPT1B, INPP5D, H3C10, ENSG00000262670, ENSG00000277013,
RPL37A, P3H3, GFAP, CD63-AS1, CYP51A1-AS1, INTU, RBSN, DCAF7, PDLIM7, AQP11, RNF139-DT, FMNL2, CNNM3, CITED2, MIR6500, ENSG00000277830, SPON2, LOC401442, PNCK, ZSWIM4, BRD9, FAHD1, LOC105369167, PRDM16-DT, TUBA4A,
DNAJC9-AS1, MVK, HYCC2, EVC, TRIM28, MIR3151, GALNS, CENPP, MLLT1, MYO7A, RBM14, ACKR2, ATP7A, CHID1, BEGAIN, SPRED3, ZNF66, UMPS, FHIP2B, KDM1A, ENSG00000224361, RPL11, ENSG00000257303, ZFP91, ENSG00000261147,
BUD13, MRPS11, CLBA1, KRTCAP3, ENSG00000272869, MTCL1, ABCC4, JDP2, TSEN15, LINC01348, GPR17, HAPLN1, BNIP3, SNORC, STRADA, ENSG00000281348, ENSG00000276991, ENSG00000228327, TEX19, DDX39B-AS1, AFF1, ANKRD24, ZNRF3-AS1, AC087388.1, PARP2,
ERCC6L2-AS1, PARD6B, CDK9, ALOX12B, ENSG00000260000, AL121761.1, GOT1, NDUFA10, ZER1, ENSG00000274934, ENSG00000279852, NPB, ENSG00000173366, PTGES3L, WIPI2, CHRAC1, DDX11-AS1, LOC100288146, PATL1, RNU2-17P, SHPRH, LRRC25, ARK2N, HMGCR, UBOX5-AS1,
RRBP1, GPR158-AS1, AC127496.2, ACAT2, MBD6, KCNC1, PAN3, EEF1AKMT2, BPHL, RPL17-C18orf32, SLC25A32, YAP1-DT, TMEM230, TCAP, EMC8, CDH3, AP000350.5, NFATC3, ENSG00000254854, HIP1R, LAMP5-AS1, OGFRL1, RRM1, SNHG3, B3GNT8,
AC011497.1, VWCE, PCDH10, ISLR2, EPC1, TBX20, BBS9, DUSP7, NGLY1, MYADML2, GJC2, AL133163.2, NGEF, NDST3, ZKSCAN2, JMY, MIR142HG, MIR6776, LAMTOR1, CEP131, RAMP2, KCTD16, TMEM80, ENSG00000283686, CFAP184,
ENSG00000271698, GPR55, CASC3, PRR14L, COPB1, NT5DC2, GANC, CNGB1, NQO2, ENSG00000266120, CYP2AB1P, AGK-DT, RSAD1, LINC02987, MAP2K3, TBCEL, AC074032.1, RAB13, HCG18, TRDMT1, ZC3H3, PPP1R14A, ASH2L, AL137060.3, RNY3P2,
MFF, ATXN10, RLN1, MTMR9, MIS18BP1, ZNF767P, PIERCE1, MBL2, WRNIP1, DNAJB5, NKIRAS1, RAB17, SNAP47, ANKMY2, TMUB2, MTMR2, SLC16A11, MAPK6, PDE11A, PRKAR1B, RESF1, ENSG00000250159, PUM1, GPR68, ZNF140,
LGR5, TRMT1, BEND7, AL513211.1, SLC6A9, SEMA4B, TBX21, DENND5A, PLA2G4E-AS1, HADH, CD68, CLHC1, USP6, NIBAN2, COPS6, EEF2K, ZNF783, CCDC137, DNAH9, CHRNB2, RPP38, RNU6-242P, MIR3613, DNAJA2, LRBA,
RNU7-27P, CXorf58, RNU6-92P, PCDH12, MIPEPP3, SMIM19, ILRUN-AS1, MTA2, ENSG00000255234, MUC1, ENSG00000279066, INTS6, AC018653.3, XBP1, TMC4, DEDD2, HSPA4L, MRPL53, NRF1, SYBU, ENSG00000283084, HBP1, SLC52A1, SNX8, NAA25,
SNRNP70, AL590438.1, ZNF268, USP24, ARHGEF12, MTND5P30, DCUN1D4, PTHLH, ADAM15, SFRP5, GNAL, FOXRED1, RPS20, KANK2, ELP1, RFX3, CSNK2B, SSR3, KCND3, CPSF4L, ZNF561, RSPH14, DTWD2, UQCC1, RNF32,
IGSF8, SPATA1, LETM1, GAREM2, TTLL6, ELL, FBXO22, ATP2C2, SURF2, C17orf58, SLC25A28, NR2C1, KCNT2, ARID1A, Z94721.1, NMT2, PRM2, MOB1B, SPCS2, OLFM1, NCBP2AS2, ANKS1A, SLC39A9, RXFP4, SON,
TMEM245, LOC105370921, ZNF689, HSPB1, NR4A1, ERBB4, PLAC8, MSI2, TDRD3, AP3M2, IFRD1, HYLS1, YAE1-DT, GALNT2, PAOX, AP000781.1, SEC31B, BABAM1, UBE2V1, SPRY4, CD320, NRM, SLC12A5, MYH9-DT, FKBP7,
CARD10, CBX7, RNU6-474P, GPR137, DMC1, KLK14, PGAM2, SLC43A2, MASCRNA, MIR1289-1, EMC1-AS1, LIG1, H2BC7, TPRG1L, BLM, PLEKHG5, GPR89P, ENSG00000268193, PANK4, GGT7, PRR5L, AL031775.1, KCNJ10, PEMT, SFMBT2,
SDK2, ENSG00000214077, GPT2, ENSG00000278020, CLK3, AL589739.1, HNF4G, MROH3P, TSPOAP1, ZNF114, RAD9A, CNBD2, ZNF511, RPS17, LOC105370103, AC007563.2, DCAF8, PAXBP1, ENSG00000229334, MEF2D, ARVCF, PAPSS1, PKM, AC114803.1, DEFB133,
ZBTB7A, TMEM92, RCAN1, SH2D5, PHLDA1-AS1, MIR208A, PIGZ, SH3RF2, ENSG00000234062, TYW1, FAM241B, GABRA5, CCDC85A, BROX, LRCH1, ENSG00000267352, AL445248.1, SRP14-DT, VPS8, DDHD1-DT, PELO-AS1, JAKMIP2-AS1, ITGA5, DUSP5, PLOD2,
MSL1, RNU6-7, PPP1R27, MAT2B, ATG2A, LUC7L, CLN3, TRNT1, PYCR1, B4GALNT2, HOXB8, TANAR, MICA, SOX13, KCNA2, SIM2, CRYM, PIGG, PODXL, AC012676.1, WDR6, CCDC85C, ENSG00000233937, MRPS33, EIF3L,
NDUFA2, ENSG00000251131, ENSG00000279814, RAB33B, MIR4710, ABCD3, ADRA1D, IRX3, DUSP22, RAPGEFL1, BOD1, XKR9, MYH7B, ING1, LOC105274304, BTRC, GNB1, PPM1K, MAPKBP1, ENSG00000158747, CTNNA2, SLC48A1, AP000892.1, PTK7, KBTBD11,
BRPF3, CTSL, ENSG00000255045, CFAP36, FSIP2, G6PD, ZCCHC7, AP000842.1, ERBB2, PRMT5-DT, HLA-H, TSNAX, IFT54, ENSG00000228340, H2AC15, ENSG00000171714, ZNF782, RAD51, TRNAU1AP, ERAP1, URM1, ATP8B1, FBXL19, PLCD3, SLFN11,
DCTN5, SLC1A4, IL11RA, PIP4K2B, ORM1, CBX8, SECISBP2, CDHR2, MRPL28, ABCC11, ENSG00000279569, PIK3CA, ENSG00000243507, ATPAF2, ZNF747, SLC26A1, SEPTIN10, ERF, CPVL, HLA-DMA, PXT1, GAPDH, HAVCR1, PRKCSH, ENSG00000279283,
ZNF567, LOC101929566, PSCA, ENSG00000241984, MRM2, HERC3, AP001160.3, SNHG17, ILF3, DPH7, HNRNPAB, PRAG1, DMAC2L, L1CAM, RAB34, MIR9-1HG, TOLLIP, ENSG00000268564, AC008060.2, RAP1GDS1, ARL2, TRNP1, SPRYD3, SBNO1-AS1, LPP-AS2,
IDH3G, FSCN1, APC2, MOGAT2, ENSG00000274605, AQP7, ENSG00000279504, PPP1R8, ST8SIA1, FHIP1A, PEX12, CDS1, ENSG00000228144, ENSG00000279957, PLEKHJ1, ENSG00000232437, MIEF2, ENSG00000237008, DDIAS, ENSG00000122043, TMC6, DUSP3, TASP1, CENPV, AFG1L,
OXCT1, SGO1, PPP1R26P1, MCM2, SBF1, CAPRIN2, KHDRBS3, POLR2D, MLST8, DIPK1C, DHRS4L2, PSEN1, CCDC88C-DT, ENSG00000268614, EIF4B, RALY, PRKAA2, SNORD58B, TJAP1, ATP5PB, FBXW4P1, AL008582.1, COX5B, HEATR5A, SNTB1,
TLX1NB, LIMA1, RALGPS1, AC016405.2, ZNF559, SAP130, FAM153CP, PBX2, TRIM23, PAQR9-AS1, AC027307.1, INPP5A, RTN4IP1, ENSG00000237879, LRRC1, AP1G2, UBE2O, C1GALT1C1L, IDS, CAPN15, HIPK1, SCAMP2, RHOQ, CEND1, NACC2,
PSMD2, AZI2, EXOSC1, ENSG00000221184, PRMT7, SLC67A1, OTULIN, ZNF230-DT, CASKIN1, APOH, ALOXE3, FOXP2, FIBCD1, FAM193B, GCHFR, AL592494.2, ENSG00000272752, PCDHA11, AL732292.2, GPAA1, MAGI3, LINC01730, MAEL, RRN3, SOWAHC,
MGAT5B, SELENOI, ATP8B1-AS1, MIR3936HG, RAB1A, LIPE, LOC105372558, AC009163.4, AC108134.2, AC005625.1, ZNF529-AS1, TCTA, LHFPL5, LYRM9, LINC02352, H2BC13, ENSG00000274430, KATNA1, HIPK1-AS1, NTN1, ENSG00000237753, SENP6, ROR1, LRRC37A5P, RGPD4-DT,
PPP1R3B, DDX39A, RAET1E-AS1, EFNA4, RPL13, SDR39U1, SRSF1, AC104532.2, C2CD3, ENSG00000279257, H2AC7, CCR10, ANAPC5, EFNA1, ENSG00000228956, SYNJ1, BCL11A, GEMIN2, TNIP2, NOM1, F3, CACNA1G, DYRK1A, RPL18, ANKZF1,
RCBTB1, VAC14, TMPRSS9, SERP2, ENSG00000271849, FGF18, CDIPTOSP, ZNF202, ACP2, ENSG00000275646, P4HB, ZBED8L, PEA15, ENSG00000257839, SCLY, SNORD26, MRC2, ENSG00000142539, PLK5, IPO9-AS1, TOM1L1, UBE2S, PAFAH1B3, LARGE1, ENSG00000231424,
LNCTAM34A, UFSP1, CAMSAP1, BRCA1, AAMDC, APLP2, ASH1L, PAX9, SERPINF1, TRUB2, NUDT19, AC245140.2, EPB41, WDR54, AKAP8L, AC139149.1, BTBD19, MRPS31, SEC16A, PGBD5, ENSG00000205018, KHDC4, PGM5P3-AS1, PRDM1, DYNLT2B,
EXOSC10, PRSS36, POLR3E, ENSG00000282527, ENO1-AS1, AC026470.3, GYG1, RNF207, AC103952.1, PLPP2, PCBP2, CNIH1, ENSG00000264575, AC009336.2, SSX2IP, FBXL6, ATP11B, RPL21P82, VAMP2, ELP5, ENSG00000260742, DIXDC1, ENSG00000246334, ERP29, ENSG00000227262,
SLC50A1, ZNF74, MIR6726, BAIAP3, RNA5SP456, BRSK1, MYMK, RNF157-AS1, M1AP, PCBD1, ZNF575, ZFAND3, TMEM62, ENSG00000238045, DEPP1, NOP58, G3BP1, NCAPH2, PHYH, CLPX, NDUFAF4, ZNF529, ANKRD28, PRORP, UBA5,
CLDND1, RBIS, VASH1, GPR75, WEE2-AS1, SAV1, IBA57, ZNF771, ATP6V0CP3, ENSG00000213904, LYPD6, ENSG00000276685, MTERF4, LIM2, FAM222A-AS1, HNRNPU, MARF1, PDE1B, STAU2, VGLL4, FOXJ1, COA3, ING3, ZNF660, USP14,
ENSG00000271099, NR4A2, SPCS3, TIGD3, BBIP1, ENSG00000279446, MIR602, TYRO3, MAFTRR, VWA3A, ENSG00000253884, ZBTB48, HOXC-AS2, RTEL1-TNFRSF6B, STAG1-DT, ATP5MF, SYT4, ENSG00000240063, ENSG00000262633, ENSG00000185960, ZC3H6, HACE1, XYLT2, FHAD1, RRAS2,
CKS1B, OVCH1, TCF7L1, PNPLA2, ENSG00000264644, PRDX6, FKBP15, TMCO6, ASCC2, PPP2CB, ENSG00000253320, RNU1-58P, ENSG00000258285, LOC124900217, SUGCT, ZNF526, OLMALINC, PPP3R1, ABR, TRIM69, NDUFV3, MYO9A, TXNRD1, GRK5, SMAP2,
SP140, GTF3C4, RNU6-611P, ENSG00000258759, AC012313.9, PRDX5, ENSG00000282682, FAM151B, AC005759.1, ENSG00000225234, MXRA7, POLD4, SERPINA5, LARP4, USP9X, BZW1-AS1, ENSG00000253421, NISCH, ZNF615, HERPUD2-AS1, H2BC12, RN7SL176P, RB1CC1, RPL10, ETAA1,
PIGC, ENSG00000214301, NUDT3, KXD1, USP19, FLT4, RASGRP2, ENSG00000159216, ZNF511-PRAP1, HNF4A-AS1, MIR193A, TENT5A, ZNHIT1, TMEM50A, MRPL18, ZNF232-AS1, RDH11, ENSG00000228274, DUX4L17, ARPC2, RTL1, CMKLR1, RAD54L, ESR2, ZC3HAV1,
RNU6-645P, LOC124900399, CD83, LOC105372295, TAF15, LAMA3, TSFM, SNAP29, HIF1AN, AC024267.6, MIR210HG, DIPK2A, CCDC97, MASP2, ASXL1, AGAP3, LINC01044, EYA3, LOC100506235, GRPEL1, ADAD2, EML4-AS1, UPF3A, HTRA3, LINC01140,
SRBD1, ENSG00000279613, SHISAL2B, MRAS, EML6, APH1B, EEF1A1P23, FBXO21, CAST, PCBP1-AS1, ANKRD31, IDE, IQSEC1, KLHL34, RHEB, UBE3D, GIT1, SART3, LINC01229, TAF2, SLC2A1-DT, GLYCTK, RPL15, PURB, ENSG00000250900,
CNTRL, LOC124900372, SLC37A4, GARRE1, MAPRE2, KHDRBS1, SMARCC2, FPGS, RGS10, FBXO8, MPLKIP, AC009108.3, BHMT2, ENSG00000124224, BAG5, ENSG00000235013, BATF3, RREB1, TRIM16, APOBEC3H, DMTN, C1orf174, RNU12, TSC22D4, ARID1B,
SIPA1L1, FUOM, ENSG00000258655, ENSG00000259717, SLC66A3, NFIA, ENSG00000237784, CSTP1, AC137834.2, NAA38, DEPDC1B, NHEJ1, CD151, GJC1, ZNF236, PLK1, LARGE2, RGL3, ENSG00000217314, ZNF878, FASTKD1, L3MBTL1, STIP1, AP1AR, CDC25B,
TFPT, OPRL1, MIR219A1, AC010327.5, ENSG00000240050, ENSG00000260249, NMD3, ABCE1, MYEOV, EXOSC8, ENSG00000258017, SLIT1, ENDOU, PRTG, ACHE, UBE2E2, ENSG00000264920, ENSG00000271784, RNU6-8, DRAM2, MICOS10-DT, ZWILCH, RPL7L1, ROGDI, IFT80,
SYNCRIP, AGPAT3, C1QTNF1, NOL10, ARHGAP4, CCNI, MINDY2-DT, MIR5587, SLC35A3, LINC03100, APOA5, HMGN3, WNT5A-AS1, AC010761.6, SLC11A2, LINC01970, CSTB, MIR4500HG, ENSG00000238279, FBXO9, DDX51, PAIP2, SHFL, SPHK1, UAP1L1,
ARL8BP1, NOL4L-DT, SNUPN, ENSG00000234043, ZNF7, HELZ2, MAP7D2, AC005332.4, LRR1, DTD2, SOBP, SLC39A13-AS1, AC051619.7, AL353708.1, AIDA, IQANK1, WDFY2, SCP2, ENSG00000257622, ENSG00000272523, AL157813.1, SLC30A7, ENSG00000277108, CCNL1, CNOT2,
RPL10P18, TP53BP2, ENSG00000270177, SNX14, RBM45, PMS2P3, PPFIA2, SF3A1, PAQR9, SCAMP1-AS1, ZBTB7B, LOC124904917, PLCB4, P4HTM, INCENP, C4orf36, ZFP62, ITIH5, SUN2, TTC9C, ENSG00000271200, LINC01465, ENSG00000276675, PLPP1, COX7A2L,
NUDT10, NUBPL, MIR6089, MIR212, CUTA, ENSG00000258658, KCNK4-CATSPERZ, ARHGEF18, XKR8, SLC41A3-AS1, ZNF652-AS1, ZSWIM9, GNAI2, DDHD2, LYAR, PCGF1, ZNF687, EPHX1, MEIS2, MRPL12, ZNF280D, SCAND3-AS1, USP27X-DT, BCL9L, ZCCHC24,
MIR4689, CCDC91, AC022113.1, LTBP4, ENSG00000224505, RPL13P6, ENSG00000266844, MIR193BHG, VPS4A, MIDEAS, NREP, TBXAS1, ENSG00000225979, ATP6V0B, ING2-DT, RTN4RL1, FN1, NUP58, RPS27L, RBPMS, TIAM2, MCF2L, RNA5SP248, ENSG00000238138, TMEM9,
RPL21, EIF2A, ENSG00000223475, LINC02851, NDUFA6, INSM1, PLEC, CDKL3, CACFD1, NOVA1, KDELR3, AC083843.2, F12, CDC123, ENSG00000278913, ENSG00000273154, FAIM, ZNF792, KCNQ2, PRKCZ-AS1, MIR4725, ENSG00000169093, ENSG00000236617, SURF6, PDCD1,
CTNNA1, ZBED4, SULT1A1, PSMD4, AJM1, LINC02983, TFG, TAF4, SENP1, ETNPPL, ZNF77, ENSG00000272459, PJA2, RNASEK, XPO5, IKBKB, PRKCZ-DT, ENSG00000249129, TUBGCP4, GPAT3, TCAM1P, ATP5F1B, AC007637.1, SHBG, SEL1L2,
PREP-AS1, LY6K, ENSG00000276302, ENSG00000226659, ST6GALNAC2, RAB4A, PITPNA-AS1, ENSG00000258539, UBAP1, SLC6A3, HDHD3, ENSG00000229694, LOC124904701, CYP2W1, SLC39A6, CHD1L, TINAGL1, NPM1, FMC1, MYMX, AC074099.1, ARL5B, CYP27C1, ENSG00000282840, IL23A,
ACE, HS6ST1, C1orf210, NOP9, FAM32A, CFAP418, SHISA2, RPS6KB1, POU2AF3, CPNE2, DGLUCY, PELO, CHERP, LRRC37B, ANKRD23, RARG, ELOVL6, DGCR6L, ENSG00000260714, ZNF226, GLG1, RNPC3, GOLPH3, ZNF32, HOOK1,
HMGA1, NPHP3-ACAD11, VAV3, ENSG00000198211, FERMT2, NRROS, AC026353.1, EXOC2, LOC389199, CDKN2C, RHPN2, NVL, MMP2, PRDX1, RAB40B, ENSG00000237637, ANKRD44, BEND3, LYRM4, AL139286.2, TOLLIP-DT, AL390816.2, E2F4, SULF2, SLC49A3,
DYNC2LI1, AC106820.4, ENSG00000260081, ANXA2R, BACC1, CEROX1, ENSG00000236869, PPP2R5B, ADAM33, MAP3K20, STMP1, CYP2E1, ST6GALNAC6, STX3, ZNF704, ENSG00000260641, LOC100287808, HSD17B8, ITPRIPL1, CCDC47, MSL2, ENSG00000279276, UBE2Z, ZKSCAN7, FGFR1,
VTN, SH3BP5, MIR4521, DGKA, PSRC1, ADGRA3, BTBD3, CAPG, COLCA1, DNAI4, KLHDC4, ITIH4, UNKL, DEPDC5, POMGNT1, TM4SF1-AS1, NOC4L, ENSG00000273433, AC084809.1, CENPS, PIGQ, ADAMTSL4-AS2, ENSG00000257135, ENSG00000214330, SDHAP1,
ENSG00000240790, CEACAM7, TK1, MBD4, EEF2KMT, DENND3-AS1, ENSG00000279480, ENSG00000217643, AC073517.1, CENPL, ZNF418, JOSD1, CDCA8, AL023806.1, SRD5A1, SDCBP2-AS1, SCARNA16, TOX-DT, SUCLA2-AS1, ENSG00000248409, CPOX, LRRC14, ENSG00000226427, KPNB1, DYRK1B,
SANBR, CWC22, SGMS1, DACT1, CDC14B, PSMC1, CD302, RF02164, FMO5, RPP25, PLOD3, ENSG00000249572, IL7, MCEE, CPD, DOP1A, ICAM2, ENSG00000277913, VAMP3, ZRSR2, AATF, TMEM9B, LDLR, JUP, MIR762,
MIR1538, AP006621.1, TRMT112, TRA2B, NKAPD1, TMEM139, ENSG00000269139, WNT10A, CERS2, SWI5, MYL6, L3HYPDH, ENSG00000120709, COL11A2
